Organism: Mus musculus
Source: miEAA, GO Annotations indirect mature

microRNAs (85):
- mmu-miR-741-3p
- mmu-miR-7013-3p
- mmu-miR-384-5p
- mmu-miR-297a-5p
- mmu-miR-20a-5p
- mmu-miR-142a-5p
- mmu-miR-290a-3p
- mmu-miR-1971
- mmu-miR-3064-3p
- mmu-miR-466q
- mmu-miR-712-5p
- mmu-miR-342-3p
- mmu-miR-377-3p
- mmu-miR-467a-5p
- mmu-miR-216c-5p
- mmu-miR-3105-5p
- mmu-miR-6951-3p
- mmu-miR-132-3p
- mmu-miR-1981-5p
- mmu-miR-1195
- mmu-miR-5127
- mmu-miR-223-3p
- mmu-miR-30d-5p
- mmu-miR-466f-3p
- mmu-miR-15a-5p
- mmu-miR-212-3p
- mmu-miR-574-5p
- mmu-miR-93-5p
- mmu-miR-665-3p
- mmu-miR-3059-5p
- mmu-miR-17-5p
- mmu-miR-1199-5p
- mmu-miR-882
- mmu-miR-467f
- mmu-miR-3470b
- mmu-miR-7116-3p
- mmu-miR-370-3p
- mmu-miR-541-5p
- mmu-miR-1946a
- mmu-miR-129-5p
- mmu-miR-3473a
- mmu-miR-666-3p
- mmu-miR-149-5p
- mmu-miR-758-3p
- mmu-miR-466o-3p
- mmu-miR-30a-5p
- mmu-miR-672-3p
- mmu-miR-185-5p
- mmu-miR-7078-3p
- mmu-miR-30e-5p
- mmu-miR-1896
- mmu-miR-669c-3p
- mmu-miR-188-5p
- mmu-miR-212-5p
- mmu-miR-7b-5p
- mmu-miR-340-5p
- mmu-miR-3089-5p
- mmu-miR-3110-5p
- mmu-miR-30b-5p
- mmu-miR-150-5p
- mmu-miR-30c-5p
- mmu-miR-292a-3p
- mmu-miR-693-5p
- mmu-miR-362-3p
- mmu-miR-181a-5p
- mmu-miR-105
- mmu-miR-27a-3p
- mmu-miR-466i-3p
- mmu-miR-24-3p
- mmu-miR-136-5p
- mmu-miR-99b-5p
- mmu-miR-466m-3p
- mmu-miR-214-3p
- mmu-miR-9-5p
- mmu-miR-335-3p
- mmu-miR-376c-3p
- mmu-miR-106a-5p
- mmu-miR-3087-3p
- mmu-miR-5125
- mmu-miR-301b-3p
- mmu-miR-324-3p
- mmu-miR-425-5p
- mmu-miR-329-3p
- mmu-miR-3058-5p
- mmu-miR-26a-5p

microRNA set: macroautophagy (GO:0016236)
